Organism: Sus scrofa
Source: Gene Ontology annotations
Aspect: molecular function
Evidence codes: IBA biological aspect of ancestor; IEA electronic annotation; ISS sequence or structural similarity

Genes annotated directly (3):
- PLPP7: enables, IBA
- PLPP2: enables, IEA
- PLPP1: enables, ISS; IEA

Genes annotated directly: enables, IBA; IEA (4):
PLPP3, PLPP6, SGPP1, SGPP2

GO term: sphingosine-1-phosphate phosphatase activity
Catalysis of the reaction: sphingosine 1-phosphate + H2O = sphingosine + phosphate.
Identifier: GO:0042392
Synonyms: sphingosine-1-phosphate phosphohydrolase activity; SPP phosphatase activity; SPPase activity
Parent terms: is a lipid phosphatase activity
